Organism: Homo sapiens
Source: GenCC gene-disease validity submissions

Genes (1):
- PLS3 (plastin 3): moderate (x-linked, Baylor College of Medicine Research Center) PMID:37751738; strong (x-linked, PanelApp Australia) PMID:24088043 PMID:25209159

Disease: hernia, anterior diaphragmatic
Identifier: MONDO:0010606
